# MBL2 (mannose binding lectin 2) (part 3 of 4)

Organism: Homo sapiens
Source: TFLink, small- and large-scale evidence

Targets, continued:
MSRB2, MSRB3, MST1, MST1R, MSTO1, MSX1, MSX2, MT-CO1, MT-CYB, MT-ND1, MT-ND3, MT-ND4, MT-ND4L, MT-ND5, MT-ND6, MT1E, MT1X, MT2A, MT3, MTA1, MTA2, MTA3, MTAP, MTARC1, MTARC2,
MTBP, MTCH1, MTCH2, MTCL1, MTCL2, MTCL3, MTCP1, MTDH, MTERF1, MTERF2, MTERF3, MTERF4, MTF1, MTF2, MTFMT, MTFP1, MTFR1, MTFR1L, MTFR2, MTG1, MTG2, MTHFD1, MTHFD1L, MTHFD2, MTHFD2L,
MTHFR, MTHFS, MTHFSD, MTIF2, MTIF3, MTLN, MTM1, MTMR10, MTMR11, MTMR12, MTMR14, MTMR2, MTMR3, MTMR4, MTMR9, MTNAP1, MTNR1A, MTO1, MTOR, MTPAP, MTPN, MTR, MTRES1, MTREX, MTRF1,
MTRF1L, MTRFR, MTRR, MTSS1, MTSS2, MTTP, MTURN, MTUS1, MTUS2, MTX1, MTX2, MTX3, MUC1, MUC12, MUC15, MUC5B, MUCL1, MUL1, MUS81, MUTYH, MVB12A, MVB12B, MVK, MX1, MX2,
MXD1, MXD3, MXD4, MXI1, MXRA7, MXRA8, MYADM, MYB, MYBBP1A, MYBL1, MYBL2, MYBPC1, MYC, MYCBP, MYCBP2, MYCBPAP, MYCL, MYCN, MYD88, MYDGF, MYEF2, MYEOV, MYG1, MYH10, MYH14,
MYH7B, MYH9, MYL11, MYL12A, MYL12B, MYL5, MYL6, MYL6B, MYL9, MYLK, MYNN, MYO10, MYO15B, MYO18A, MYO19, MYO1B, MYO1C, MYO1D, MYO1E, MYO5A, MYO5B, MYO5C, MYO6, MYO7A, MYO9A,
MYO9B, MYOCD, MYOF, MYOM1, MYOM2, MYOM3, MYORG, MYPOP, MYRF, MYRIP, MYSM1, MYT1, MYZAP, MZB1, MZF1, MZT1, MZT2A, MZT2B, N4BP1, N4BP2, N4BP2L1, N4BP2L2, N4BP3, NAA10, NAA15,
NAA16, NAA20, NAA25, NAA30, NAA35, NAA38, NAA40, NAA50, NAA60, NAA80, NAAA, NAALAD2, NAALADL2, NAB1, NAB2, NABP1, NABP2, NACA, NACC1, NACC2, NADK, NADK2, NADSYN1, NAE1, NAF1,
NAGA, NAGK, NAGLU, NAGPA, NAGS, NAIF1, NALCN, NAMPT, NANOS1, NANP, NANS, NAP1L1, NAP1L2, NAP1L4, NAPA, NAPB, NAPEPLD, NAPG, NAPRT, NARF, NARS1, NARS2, NASP, NAT1, NAT10,
NAT16, NAT9, NATD1, NAV1, NAV2, NAV3, NAXD, NAXE, NBAS, NBDY, NBEA, NBEAL1, NBEAL2, NBL1, NBN, NBPF1, NBPF11, NBPF12, NBPF15, NBPF19, NBPF26, NBPF3, NBPF9, NBR1, NCALD,
NCAM1, NCAM2, NCAN, NCAPD2, NCAPD3, NCAPG, NCAPG2, NCAPH, NCAPH2, NCBP1, NCBP2, NCBP2AS2, NCBP3, NCDN, NCEH1, NCK1, NCK2, NCKAP1, NCKAP5, NCKAP5L, NCKIPSD, NCLN, NCMAP, NCOA1, NCOA2,
NCOA3, NCOA4, NCOA5, NCOA6, NCOA7, NCOR1, NCOR2, NCR3LG1, NCS1, NCSTN, NDC1, NDC80, NDE1, NDEL1, NDFIP1, NDFIP2, NDN, NDOR1, NDRG1, NDRG3, NDRG4, NDST1, NDST2, NDUFA10, NDUFA11,
NDUFA12, NDUFA13, NDUFA2, NDUFA3, NDUFA5, NDUFA6, NDUFA7, NDUFA8, NDUFA9, NDUFAB1, NDUFAF1, NDUFAF2, NDUFAF3, NDUFAF4, NDUFAF5, NDUFAF6, NDUFAF7, NDUFAF8, NDUFB1, NDUFB10, NDUFB11, NDUFB2, NDUFB3, NDUFB4, NDUFB5,
NDUFB6, NDUFB7, NDUFB8, NDUFB9, NDUFC1, NDUFC2, NDUFC2-KCTD14, NDUFS1, NDUFS2, NDUFS3, NDUFS4, NDUFS5, NDUFS6, NDUFS7, NDUFS8, NDUFV1, NDUFV2, NDUFV3, NEB, NEBL, NECAB2, NECAB3, NECAP1, NECAP2, NECTIN1,
NECTIN2, NECTIN3, NECTIN4, NEDD1, NEDD4, NEDD4L, NEDD8, NEDD8-MDP1, NEDD9, NEFH, NEFL, NEFM, NEGR1, NEIL1, NEIL3, NEK1, NEK10, NEK11, NEK2, NEK3, NEK4, NEK5, NEK6, NEK7, NEK8,
NEK9, NELFA, NELFB, NELFCD, NELFE, NELL2, NEMF, NEMP1, NEMP2, NENF, NEO1, NES, NET1, NETO1, NETO2, NEU1, NEURL1, NEURL1B, NEURL2, NEURL3, NEURL4, NEUROG1, NEUROG2, NEUROG3, NEXMIF,
NEXN, NF1, NF2, NFASC, NFAT5, NFATC1, NFATC2, NFATC2IP, NFATC3, NFATC4, NFE2L1, NFE2L2, NFE2L3, NFIA, NFIB, NFIC, NFIL3, NFIX, NFKB1, NFKB2, NFKBIA, NFKBIB, NFKBID, NFKBIE, NFKBIL1,
NFKBIZ, NFRKB, NFS1, NFU1, NFX1, NFXL1, NFYA, NFYB, NFYC, NGDN, NGEF, NGFR, NGLY1, NGRN, NHEJ1, NHERF1, NHLRC1, NHLRC2, NHLRC3, NHP2, NHS, NHSL1, NHSL3, NIBAN1, NIBAN2,
NIBAN3, NICN1, NICOL1, NID1, NIF3L1, NIFK, NIM1K, NIN, NINJ1, NINL, NIP7, NIPA1, NIPA2, NIPAL1, NIPAL2, NIPAL3, NIPBL, NIPSNAP1, NIPSNAP2, NIPSNAP3B, NISCH, NIT1, NIT2, NKAIN1, NKAIN3,
NKAIN4, NKAP, NKAPD1, NKD2, NKIRAS1, NKIRAS2, NKRF, NKTR, NKX2-1, NKX2-2, NKX2-3, NKX2-8, NKX3-1, NKX3-2, NKX6-1, NLE1, NLGN1, NLGN2, NLK, NLN, NLRC5, NLRP1, NLRP14, NLRX1, NMD3,
NME1, NME2, NME4, NME5, NME6, NME7, NME9, NMI, NMNAT1, NMRAL1, NMRK1, NMT1, NMT2, NMU, NMUR1, NMUR2, NNMT, NNT, NOA1, NOAZFP, NOB1, NOBOX, NOC2L, NOC3L, NOC4L,
NOCT, NOD1, NOG, NOL10, NOL11, NOL12, NOL3, NOL4, NOL4L, NOL6, NOL7, NOL8, NOL9, NOLC1, NOM1, NOMO1, NOMO2, NOMO3, NONO, NOP10, NOP14, NOP16, NOP2, NOP53, NOP56,
NOP58, NOP9, NOS1AP, NOS3, NOSIP, NOSTRIN, NOTCH1, NOTCH2, NOTCH2NLA, NOTCH3, NOTO, NOTUM, NOVA1, NOVA2, NOX1, NOX4, NOX5, NOXA1, NOXO1, NPAS1, NPAS2, NPAS3, NPAS4, NPAT, NPB,
NPC1, NPDC1, NPEPL1, NPEPPS, NPHP1, NPHP3, NPHP4, NPHS1, NPIPB2, NPL, NPLOC4, NPM1, NPM3, NPNT, NPPC, NPR1, NPR2, NPR3, NPRL2, NPRL3, NPTN, NPTX1, NPTX2, NPTXR, NPW,
NPY, NPY1R, NPY2R, NR0B1, NR1D1, NR1D2, NR1H2, NR1H3, NR1H4, NR1I2, NR2C1, NR2C2, NR2C2AP, NR2F1, NR2F2, NR2F6, NR3C1, NR3C2, NR4A1, NR4A2, NR4A3, NR5A2, NR6A1, NRARP, NRAS,
NRBF2, NRBP1, NRBP2, NRCAM, NRDC, NRDE2, NREP, NRF1, NRG2, NRG4, NRIP1, NRIP3, NRN1, NRP1, NRP2, NRROS, NRSN1, NRSN2, NRXN1, NRXN2, NRXN3, NSA2, NSD1, NSD2, NSD3,
NSDHL, NSFL1C, NSG1, NSG2, NSL1, NSMAF, NSMCE1, NSMCE2, NSMCE3, NSMCE4A, NSMF, NSRP1, NSUN2, NSUN3, NSUN4, NSUN5, NSUN6, NSUN7, NT5C, NT5C1A, NT5C2, NT5C3A, NT5DC2, NT5DC3, NT5E,
NT5M, NTAN1, NTAQ1, NTF3, NTF4, NTHL1, NTM, NTMT1, NTN1, NTN3, NTN4, NTNG1, NTNG2, NTPCR, NTRK1, NTRK2, NTRK3, NUAK2, NUB1, NUBP1, NUBP2, NUBPL, NUCB1, NUCB2, NUCKS1,
NUCLEOLIN, NUDC, NUDCD1, NUDCD2, NUDCD3, NUDT1, NUDT10, NUDT11, NUDT12, NUDT13, NUDT14, NUDT15, NUDT16, NUDT16L1, NUDT17, NUDT18, NUDT19, NUDT2, NUDT21, NUDT22, NUDT3, NUDT4, NUDT4B, NUDT5, NUDT6,
NUDT8, NUDT9, NUF2, NUFIP1, NUFIP2, NUMA1, NUMB, NUMBL, NUP107, NUP133, NUP153, NUP155, NUP160, NUP188, NUP205, NUP210, NUP210L, NUP214, NUP35, NUP37, NUP42, NUP43, NUP50, NUP54, NUP58,
NUP62, NUP85, NUP88, NUP93, NUP98, NUPR1, NUS1, NUSAP1, NUTF2, NUTM1, NVL, NWD1, NWD2, NXF1, NXN, NXNL2, NXPE3, NXPH1, NXPH3, NXPH4, NXT1, NXT2, NYAP1, OAF, OARD1,
OAS1, OAS3, OASL, OAT, OAZ1, OAZ2, OAZ3, OBI1, OBSCN-AS1, OBSL1, OCA2, OCC1, OCEL1, OCIAD1, OCIAD2, OCLN, OCRL, ODAD1, ODAD2, ODAD3, ODAD4, ODAM, ODC1, ODF2, ODF2L,
ODR4, OFCC1, OFD1, OGA, OGDH, OGDHL, OGFOD1, OGFOD2, OGFOD3, OGFR, OGG1, OGN, OGT, OIP5, OLA1, OLAH, OLFM1, OLFML2A, OLFML2B, OLIG1, OLR1, OMA1, ONECUT1, ONECUT2, OOSP2,
OPA1, OPA3, OPCML, OPLAH, OPN3, OPN5, OPRK1, OPRL1, OPTN, OR10G2, OR10H3, OR10H4, OR2H1, OR2I1, OR2J3, OR6C1, OR7A5, ORAI1, ORAI2, ORC1, ORC2, ORC3, ORC4, ORC5, ORC6,
ORMDL1, ORMDL2, ORMDL3, OS9, OSBP, OSBP2, OSBPL10, OSBPL11, OSBPL1A, OSBPL2, OSBPL3, OSBPL5, OSBPL6, OSBPL7, OSBPL8, OSBPL9, OSCAR, OSCP1, OSER1, OSGEP, OSGEPL1, OSGIN1, OSGIN2, OSMR, OSR1,
OSR2, OST4, OSTC, OSTM1, OTOP2, OTOP3, OTOR, OTUB1, OTUB2, OTUD1, OTUD3, OTUD4, OTUD5, OTUD6B, OTUD7A, OTUD7B, OTULIN, OTULINL, OTX1, OVCA2, OVGP1, OVOL1, OVOL2, OXA1L, OXCT1,
OXLD1, OXNAD1, OXR1, OXSM, OXSR1, OXTR, P2RX2, P2RX4, P2RX5, P2RX6, P2RY1, P2RY13, P2RY2, P2RY6, P3H1, P3H2, P3H3, P3H4, P4HA1, P4HA2, P4HA3, P4HB, P4HTM, PA2G4, PAAF1,
PAAT, PABIR1, PABIR2, PABIR3, PABPC1, PABPC1L, PABPC4, PABPC4L, PABPN1, PACC1, PACRG, PACRGL, PACS1, PACS2, PACSIN1, PACSIN2, PACSIN3, PADI1, PADI2, PAF1, PAFAH1B1, PAFAH1B2, PAFAH1B3, PAFAH2, PAG1,
PAGR1, PAH, PAICS, PAIP1, PAIP2, PAIP2B, PAK1, PAK1IP1, PAK2, PAK4, PAK5, PAK6, PALB2, PALLD, PALM, PALM2AKAP2, PALMD, PALS1, PALS2, PAM, PAM16, PAMR1, PAN2, PAN3, PANK1,
PANK2, PANK3, PANK4, PANX1, PANX2, PAOX, PAPLN, PAPOLA, PAPOLG, PAPSS1, PAPSS2, PAQR3, PAQR4, PAQR5, PAQR8, PAQR9, PARD3B, PARD6A, PARD6B, PARD6G, PARG, PARK7, PARL, PARM1, PARN,
PARP1, PARP10, PARP12, PARP14, PARP2, PARP3, PARP8, PARP9, PARPBP, PARS2, PARVB, PARVG, PASK, PATJ, PATL1, PATL2, PATZ1, PAWR, PAX1, PAX2, PAX5, PAX6, PAX9, PAXBP1, PAXIP1,
PAXX, PBK, PBLD, PBRM1, PBX1, PBX3, PBX4, PBXIP1, PC, PCBD1, PCBD2, PCBP1, PCBP2, PCBP3, PCBP4, PCCA, PCCB, PCDH1, PCDH7, PCDH8, PCDH9, PCDHA12, PCDHA13, PCDHA6, PCDHA7,
PCDHB10, PCDHB11, PCDHB16, PCDHB2, PCDHB3, PCDHB4, PCDHB5, PCDHB7, PCDHB8, PCDHB9, PCDHGA2, PCDHGA5, PCDHGB1, PCDHGB2, PCDHGB4, PCDHGB7, PCDHGC3, PCED1A, PCED1B, PCF11, PCGF1, PCGF3, PCGF5, PCGF6, PCID2,
PCIF1, PCK2, PCLAF, PCLO, PCM1, PCMT1, PCMTD1, PCMTD2, PCNA, PCNP, PCNT, PCNX1, PCNX2, PCNX3, PCNX4, PCOLCE, PCOLCE2, PCP4, PCSK1, PCSK2, PCSK4, PCSK5, PCSK6, PCSK7, PCSK9,
PCTP, PCYOX1, PCYOX1L, PCYT1A, PCYT2, PDAP1, PDCD10, PDCD11, PDCD2, PDCD2L, PDCD4, PDCD5, PDCD6, PDCD6IP, PDCD7, PDCL, PDCL3, PDE10A, PDE11A, PDE12, PDE1B, PDE2A, PDE3A, PDE3B, PDE4A,
PDE4B, PDE4C, PDE4D, PDE4DIP, PDE5A, PDE6C, PDE6D, PDE6G, PDE7A, PDE7B, PDE8A, PDE8B, PDE9A, PDF, PDGFA, PDGFB, PDGFC, PDGFRA, PDGFRB, PDGFRL, PDHA1, PDHB, PDHX, PDIA3, PDIA4,
PDIA5, PDIA6, PDIK1L, PDK1, PDK2, PDK3, PDK4, PDLIM1, PDLIM2, PDLIM3, PDLIM4, PDLIM5, PDLIM7, PDP1, PDPK1, PDPR, PDRG1, PDS5A, PDS5B, PDSS1, PDSS2, PDX1, PDXDC1, PDXP, PDYN,
PDZD11, PDZD2, PDZD4, PDZD7, PDZD8, PDZD9, PDZRN3, PEAK1, PEBP1, PEBP4, PECAM1, PECR, PEDS1, PEDS1-UBE2V1, PEF1, PEG10, PELI1, PELI2, PELI3, PELP1, PEMT, PEPD, PER1, PER2, PER3,
PERM1, PERP, PES1, PET100, PET117, PEX1, PEX10, PEX11A, PEX11G, PEX12, PEX13, PEX14, PEX16, PEX19, PEX2, PEX26, PEX3, PEX39, PEX5, PEX5L, PEX7, PF4, PFAS, PFDN1, PFDN4,
PFDN5, PFDN6, PFKFB2, PFKFB3, PFKFB4, PFKL, PFKM, PFKP, PFN1, PFN2, PFN4, PGAM1, PGAM5, PGAP1, PGAP2, PGAP3, PGAP6, PGBD1, PGBD2, PGBD3, PGBD4, PGBD5, PGCKA1, PGD, PGF,
PGGHG, PGGT1B, PGK1, PGLS, PGLYRP2, PGM1, PGM2, PGM2L1, PGM3, PGM5, PGP, PGPEP1, PGR, PGRMC2, PGS1, PHACTR1, PHACTR2, PHACTR3, PHACTR4, PHAF1, PHAX, PHB1, PHB2, PHC1, PHC2,
PHC3, PHETA1, PHETA2, PHF1, PHF10, PHF12, PHF13, PHF14, PHF19, PHF20, PHF20L1, PHF21A, PHF21B, PHF23, PHF24, PHF3, PHF5A, PHF6, PHF7, PHF8, PHGDH, PHGR1, PHIP, PHKA1, PHKA2,
PHKB, PHKG1, PHLDA1, PHLDA2, PHLDA3, PHLDB1, PHLDB2, PHLDB3, PHLPP1, PHLPP2, PHOSPHO1, PHOSPHO2, PHPT1, PHRF1, PHTF1, PHTF2, PHYH, PHYHIPL, PHYKPL, PI4K2A, PI4K2B, PI4KA, PI4KB, PIANP, PIAS1,
PIAS2, PIAS3, PIAS4, PIBF1, PICALM, PICK1, PIDD1, PIERCE1, PIERCE2, PIEZO1, PIEZO2, PIF1, PIGA, PIGB, PIGBOS1, PIGC, PIGF, PIGG, PIGH, PIGK, PIGL, PIGM, PIGN, PIGO, PIGP,
PIGQ, PIGS, PIGT, PIGU, PIGV, PIGW, PIGX, PIGZ, PIH1D1, PIH1D2, PIK3AP1, PIK3C2A, PIK3C2B, PIK3C3, PIK3CA, PIK3CB, PIK3CD, PIK3IP1, PIK3R1, PIK3R2, PIK3R3, PIK3R4, PIKFYVE, PIM1, PIM3,
PIMREG, PIN4, PINK1, PINLYP, PINX1, PIP4K2A, PIP4K2B, PIP4K2C, PIP4P1, PIP4P2, PIP5K1A, PIP5K1B, PIP5K1C, PIP5KL1, PIPOX, PIR, PISD, PITHD1, PITPNA, PITPNB, PITPNC1, PITPNM1, PITPNM2, PITPNM3, PITRM1,
PITX1, PITX2, PITX3, PIWIL4, PJA2, PJVK, PKD2, PKD2L2, PKDCC, PKHD1, PKHD1L1, PKIA, PKIB, PKIG, PKM, PKMYT1, PKN1, PKN2, PKN3, PKNOX1, PKNOX2, PKP1, PKP2, PKP3, PKP4,
PLA1A, PLA2G12A, PLA2G15, PLA2G2A, PLA2G4B, PLA2G4C, PLA2G4D, PLA2G4E, PLA2G4F, PLA2G6, PLA2G7, PLA2R1, PLAA, PLAAT3, PLAAT4, PLAAT5, PLAC1, PLAC8, PLAC9, PLAG1, PLAGL1, PLAGL2, PLAT, PLAUR, PLB1,
PLBD2, PLCB1, PLCB2, PLCB3, PLCB4, PLCD1, PLCD3, PLCD4, PLCE1, PLCG1, PLCG2, PLCH1, PLCL1, PLCL2, PLCXD2, PLCXD3, PLD1, PLD2, PLD3, PLD4, PLD5, PLD6, PLEC, PLEK2, PLEKHA1,
PLEKHA2, PLEKHA3, PLEKHA4, PLEKHA5, PLEKHA6, PLEKHA7, PLEKHA8, PLEKHB1, PLEKHB2, PLEKHD1, PLEKHF1, PLEKHF2, PLEKHG1, PLEKHG2, PLEKHG3, PLEKHG4, PLEKHG4B, PLEKHG5, PLEKHG6, PLEKHG7, PLEKHH1, PLEKHH2, PLEKHH3, PLEKHJ1, PLEKHM1,
PLEKHM2, PLEKHM3, PLEKHN1, PLEKHO1, PLEKHO2, PLGRKT, PLIN2, PLIN3, PLK1, PLK3, PLK4, PLLP, PLOD1, PLOD2, PLOD3, PLPBP, PLPP1, PLPP2, PLPP3, PLPP5, PLPP6, PLPPR1, PLPPR2, PLPPR4, PLRG1,
PLS1, PLSCR1, PLSCR3, PLSCR4, PLXDC1, PLXNA2, PLXNA3, PLXNA4, PLXNB2, PLXNB3, PLXNC1, PLXND1, PM20D2, PMAIP1, PMEL, PMEPA1, PML, PMM1, PMM2, PMP22, PMPCA, PMPCB, PMS1, PMS2, PMVK,
PNCK, PNISR, PNKD, PNKP, PNLIPRP1, PNLIPRP2, PNMA1, PNMA3, PNMA8A, PNMA8C, PNMT, PNN, PNO1, PNP, PNPLA3, PNPLA4, PNPLA6, PNPLA7, PNPLA8, PNPO, PNPT1, PNRC1, PNRC2, POC1A, POC1B,
POC1B-GALNT4, POC5, PODXL, PODXL2, POFUT1, POFUT2, POFUT3, POFUT4, POGK, POGLUT1, POGLUT2, POGLUT3, POGZ, POLA1, POLA2, POLB, POLD1, POLD2, POLD3, POLD4, POLDIP2, POLDIP3, POLE, POLE2, POLE3,
POLE4, POLG, POLG2, POLH, POLI, POLK, POLM, POLN, POLQ, POLR1A, POLR1B, POLR1C, POLR1D, POLR1E, POLR1F, POLR1G, POLR1H, POLR2A, POLR2B, POLR2C, POLR2D, POLR2E, POLR2F, POLR2G, POLR2H,
POLR2I, POLR2J, POLR2J3, POLR2K, POLR2L, POLR2M, POLR3A, POLR3B, POLR3C, POLR3E, POLR3F, POLR3G, POLR3GL, POLR3H, POLR3K, POLRMT, POM121, POM121C, POM121L2, POMC, POMGNT1, POMGNT2, POMK, POMP, POMT1,
POMT2, POMZP3, PON2, POP1, POP4, POP5, POP7, POPDC1, POPDC3, POR, PORCN, POSTN, POT1, POU2AF1, POU2F1, POU2F2, POU2F3, POU3F1, POU3F2, POU4F1, POU5F1, POU6F1, POU6F2, PPA1, PPA2,
PPAN, PPARA, PPARD, PPARG, PPARGC1A, PPARGC1B, PPAT, PPCDC, PPCS, PPDPF, PPDPFL, PPEF1, PPFIA1, PPFIA2, PPFIA3, PPFIA4, PPFIBP1, PPFIBP2, PPHLN1, PPIA, PPIB, PPIC, PPID, PPIE, PPIF,
PPIG, PPIH, PPIL2, PPIL3, PPIL4, PPIL6, PPIP5K2, PPL, PPM1A, PPM1B, PPM1D, PPM1E, PPM1F, PPM1G, PPM1H, PPM1J, PPM1K, PPM1L, PPM1M, PPM1N, PPME1, PPOX, PPP1CA, PPP1CB, PPP1CC,
PPP1R10, PPP1R11, PPP1R12A, PPP1R12B, PPP1R12C, PPP1R13B, PPP1R13L, PPP1R14B, PPP1R14C, PPP1R15A, PPP1R15B, PPP1R16A, PPP1R18, PPP1R1A, PPP1R1C, PPP1R2, PPP1R21, PPP1R26, PPP1R35, PPP1R36, PPP1R37, PPP1R3B, PPP1R3C, PPP1R3D, PPP1R3E,
PPP1R3F, PPP1R3G, PPP1R42, PPP1R7, PPP1R8, PPP1R9A, PPP1R9B, PPP2CA, PPP2CB, PPP2R1A, PPP2R1B, PPP2R2B, PPP2R2C, PPP2R2D, PPP2R3A, PPP2R3B, PPP2R3C, PPP2R5A, PPP2R5B, PPP2R5C, PPP3CA, PPP3CB, PPP3CC, PPP3R1, PPP4C,
PPP4R1, PPP4R2, PPP4R3A, PPP4R3B, PPP4R4, PPP5C, PPP5D1P, PPP6C, PPP6R1, PPP6R2, PPP6R3, PPRC1, PPT1, PPT2, PPWD1, PRAC1, PRAC2, PRADC1, PRAF2, PRAME, PRC1, PRCC, PRCD, PRCP, PRDM1,
PRDM10, PRDM11, PRDM12, PRDM15, PRDM16, PRDM2, PRDM4, PRDM6, PRDM8, PRDM9, PRDX1, PRDX2, PRDX4, PRDX5, PRDX6, PREB, PRELID1, PRELID2, PRELID3A, PRELID3B, PREP, PREPL, PREX1, PREX2, PRH1,
PRICKLE1, PRICKLE2, PRICKLE4, PRIM1, PRIM2, PRIMPOL, PRKAA1, PRKAA2, PRKAB1, PRKAB2, PRKACA, PRKACB, PRKAG1, PRKAG2, PRKAR1A, PRKAR1B, PRKAR2A, PRKAR2B, PRKCA, PRKCD, PRKCE, PRKCG, PRKCH, PRKCI, PRKCSH,
PRKCZ, PRKD1, PRKD2, PRKD3, PRKDC, PRKG2, PRKN, PRKRA, PRKRIP1, PRL, PRLR, PRMT1, PRMT2, PRMT2IP, PRMT3, PRMT5, PRMT6, PRMT7, PRMT8, PRMT9, PRNP, PRNT, PROC, PROCA1, PROCR,
PRODH2, PROKR1, PROM1, PROM2, PRORP, PROS1, PROSER1, PROSER2, PROSER3, PROX1, PROX2, PROZ, PRP4K, PRPF18, PRPF19, PRPF3, PRPF31, PRPF38A, PRPF38B, PRPF39, PRPF4, PRPF40A, PRPF40B, PRPF6, PRPF8,
PRPH, PRPSAP1, PRPSAP2, PRR11, PRR12, PRR13, PRR14, PRR14L, PRR15, PRR15L, PRR16, PRR18, PRR27, PRR3, PRR36, PRR4, PRR5, PRR5-ARHGAP8, PRR5L, PRR7, PRRC1, PRRC2A, PRRC2B, PRRC2C, PRRG2,
PRRG4, PRRT1, PRRT1B, PRRT2, PRRT3, PRRT4, PRSS12, PRSS16, PRSS23, PRSS3, PRSS36, PRSS51, PRSS56, PRSS8, PRTG, PRUNE1, PRUNE2, PRXL2A, PRXL2B, PRXL2C, PSAP, PSAT1, PSCA, PSD, PSD2,
PSD3, PSD4, PSEN1, PSEN2, PSENEN, PSG6, PSIP1, PSKH1, PSKH2, PSMA1, PSMA2, PSMA3, PSMA4, PSMA5, PSMA6, PSMA7, PSMB1, PSMB10, PSMB3, PSMB4, PSMB5, PSMB6, PSMB7, PSMB8, PSMB9,
PSMC1, PSMC2, PSMC3, PSMC3IP, PSMC4, PSMC5, PSMC6, PSMD1, PSMD10, PSMD11, PSMD12, PSMD13, PSMD14, PSMD2, PSMD3, PSMD4, PSMD5, PSMD6, PSMD7, PSMD8, PSMD9, PSME1, PSME3, PSME4, PSMF1,
PSMG1, PSMG2, PSMG3, PSMG4, PSORS1C1, PSPC1, PSPH, PSRC1, PSTK, PSTPIP2, PTAR1, PTBP1, PTBP2, PTBP3, PTCD1, PTCD3, PTCH1, PTDSS1, PTDSS2, PTEN, PTGDS, PTGER2, PTGER3, PTGER4, PTGES,
PTGES2, PTGES3, PTGES3L, PTGFR, PTGFRN, PTGIS, PTGR1, PTGR2, PTGR3, PTGS1, PTGS2, PTH1R, PTH2R, PTHLH, PTK2, PTK2B, PTK6, PTK7, PTMA, PTMS, PTOV1, PTP4A1, PTP4A2, PTP4A3, PTPA,
PTPDC1, PTPMT1, PTPN11, PTPN12, PTPN13, PTPN14, PTPN18, PTPN2, PTPN20, PTPN21, PTPN23, PTPN3, PTPN4, PTPN6, PTPN9, PTPRA, PTPRB, PTPRD, PTPRF, PTPRG, PTPRH, PTPRJ, PTPRK, PTPRM, PTPRN2,
PTPRO, PTPRQ, PTPRR, PTPRS, PTPRT, PTPRU, PTPRZ1, PTRH1, PTRH2, PTRHD1, PTS, PTTG1IP, PUDP, PUF60, PUM1, PUM2, PUM3, PURA, PURB, PUS1, PUS10, PUS3, PUS7, PUS7L, PUSL1,
PVALB, PVR, PWP1, PWWP2A, PWWP3A, PWWP3B, PXDC1, PXDN, PXK, PXMP2, PXMP4, PXN, PXT1, PXYLP1, PYCARD, PYCR1, PYCR2, PYCR3, PYGB, PYGL, PYGO1, PYGO2, PYM1, PYROXD1, PYROXD2,
PYURF, PYY, QARS1, QDPR, QKI, QNG1, QPCTL, QRFP, QRFPR, QRICH1, QRSL1, QSER1, QSOX1, QSOX2, QTGAL, QTMAN, QTRT1, QTRT2, R3HCC1, R3HCC1L, R3HDM1, R3HDM2, R3HDM4, RAB10, RAB11A,
RAB11B, RAB11FIP1, RAB11FIP2, RAB11FIP3, RAB11FIP4, RAB11FIP5, RAB12, RAB13, RAB14, RAB15, RAB17, RAB18, RAB19, RAB1A, RAB1B, RAB20, RAB21, RAB22A, RAB23, RAB24, RAB25, RAB26, RAB27A, RAB28, RAB29,
RAB2A, RAB2B, RAB30, RAB31, RAB32, RAB33B, RAB35, RAB37, RAB39A, RAB39B, RAB3B, RAB3C, RAB3D, RAB3GAP1, RAB3GAP2, RAB3IL1, RAB3IP, RAB40B, RAB40C, RAB42, RAB4A, RAB4B, RAB5A, RAB5B, RAB5C,
RAB5IF, RAB6A, RAB6B, RAB6C, RAB6D, RAB7A, RAB8A, RAB8B, RAB9A, RAB9B, RABAC1, RABEP1, RABEP2, RABEPK, RABGAP1, RABGAP1L, RABGEF1, RABGGTA, RABGGTB, RABIF, RABL2A, RABL2B, RABL3, RABL6, RAC1,
RAC3, RACGAP1, RACK1, RAD1, RAD17, RAD18, RAD21, RAD21L1, RAD23A, RAD23B, RAD50, RAD51, RAD51AP1, RAD51B, RAD51C, RAD51D, RAD52, RAD54B, RAD54L, RAD9A, RAD9B, RADIL, RADX, RAE1, RAET1G,
RAET1L, RAF1, RAG1, RAI1, RAI14, RAI2, RALA, RALB, RALBP1, RALGAPA1, RALGAPA2, RALGAPB, RALGDS, RALGPS1, RALGPS2, RALY, RALYL, RAMAC, RAMP1, RAMP2, RAN, RANBP1, RANBP10, RANBP2, RANBP3,
RANBP3L, RANBP6, RANGAP1, RAP1A, RAP1B, RAP1GAP, RAP1GAP2, RAP1GDS1, RAP2A, RAP2B, RAP2C, RAPGEF1, RAPGEF2, RAPGEF3, RAPGEF4, RAPGEF5, RAPGEF6, RAPGEFL1, RAPH1, RARA, RARG, RARRES1, RARS1, RARS2, RASA1,
RASA2, RASA4, RASAL1, RASAL2, RASAL3, RASD1, RASD2, RASEF, RASGEF1A, RASGEF1B, RASGEF1C, RASGRF1, RASGRF2, RASGRP1, RASGRP2, RASGRP3, RASIP1, RASL10A, RASL10B, RASL11A, RASL11B, RASSF1, RASSF10, RASSF3, RASSF4,
RASSF5, RASSF6, RASSF7, RASSF8, RAVER1, RAVER2, RB1, RB1CC1, RBAK, RBAK-RBAKDN, RBBP4, RBBP5, RBBP6, RBBP7, RBBP8, RBBP8NL, RBBP9, RBCK1, RBFA, RBFOX1, RBFOX2, RBFOX3, RBIS, RBKS, RBL1,
RBL2, RBM10, RBM11, RBM12, RBM12B, RBM14, RBM15, RBM15B, RBM17, RBM18, RBM19, RBM20, RBM22, RBM23, RBM25, RBM26, RBM27, RBM28, RBM3, RBM33, RBM34, RBM38, RBM39, RBM4, RBM41,
RBM42, RBM43, RBM45, RBM47, RBM48, RBM4B, RBM5, RBM6, RBM7, RBM8A, RBMS1, RBMS2, RBMS3, RBMX, RBMX2, RBMXL1, RBP4, RBP5, RBP7, RBPJ, RBPMS, RBPMS2, RBSN, RBX1, RC3H1,
RC3H2, RCAN1, RCAN2, RCAN3, RCBTB1, RCBTB2, RCC1, RCC1L, RCC2, RCCD1, RCE1, RCHY1, RCL1, RCN1, RCN2, RCN3, RCOR1, RCOR2, RCOR3, RDH10, RDH11, RDH13, RDH14, RDH16, RDM1,
RDX, RECQL, RECQL4, RECQL5, REEP1, REEP2, REEP3, REEP4, REEP5, REEP6, REG4, REL, RELA, RELB, RELCH, RELL1, RELL2, RELN, RELT, RENBP, REPIN1, REPS1, RER1, RERE, RERG,
RESF1, REST, RETREG1, RETREG2, RETREG3, RETSAT, REV1, REV3L, REX1BD, REXO1, REXO2, REXO4, REXO5, RFC1, RFC2, RFC3, RFC4, RFC5, RFESD, RFFL, RFK, RFLNA, RFNG, RFPL2, RFT1,
RFTN1, RFWD3, RFX1, RFX2, RFX3, RFX4, RFX5, RFX6, RFX7, RFXANK, RFXAP, RGCC, RGL1, RGL2, RGL3, RGMA, RGMB, RGP1, RGPD8, RGS10, RGS11, RGS12, RGS14, RGS16, RGS17,
RGS19, RGS2, RGS20, RGS22, RGS3, RGS4, RGS5, RGS6, RGS7, RGS8, RGS9, RGS9BP, RHBDD1, RHBDD2, RHBDD3, RHBDF1, RHBDF2, RHBDL1, RHBDL2, RHBDL3, RHBG, RHCE, RHEB, RHNO1, RHOA,
RHOB, RHOBTB1, RHOBTB2, RHOBTB3, RHOC, RHOD, RHOF, RHOG, RHOH, RHOJ, RHOQ, RHOT1, RHOT2, RHOV, RHPN1, RHPN2, RIBC1, RIBC2, RIC1, RIC3, RIC8A, RIC8B, RICTOR, RIDA, RIF1,
RIGI, RILP, RILPL1, RILPL2, RIMKLA, RIMKLB, RIMOC1, RIMS1, RIMS2, RIMS4, RIN2, RIN3, RING1, RINL, RINT1, RIOK1, RIOK2, RIOK3, RIOX1, RIOX2, RIPK1, RIPK2, RIPK4, RIPOR1, RIPOR2,
RIPPLY2, RITA1, RLF, RLIG1, RLIM, RLN1, RLN2, RMC1, RMDN1, RMDN2, RMDN3, RMI1, RMI2, RMND1, RMND5A, RMND5B, RMP64, RNASE11, RNASE4, RNASEH1, RNASEH2A, RNASEH2B, RNASEH2C, RNASEK, RNASEK-C17orf49,
RNASET2, RND3, RNF10, RNF103, RNF11, RNF111, RNF113A, RNF114, RNF115, RNF121, RNF123, RNF125, RNF126, RNF128, RNF13, RNF130, RNF135, RNF138, RNF139, RNF14, RNF141, RNF144A, RNF144B, RNF145, RNF146,
RNF149, RNF150, RNF152, RNF157, RNF166, RNF167, RNF168, RNF170, RNF180, RNF181, RNF183, RNF185, RNF186, RNF187, RNF19A, RNF19B, RNF2, RNF207, RNF212B, RNF213, RNF214, RNF215, RNF216, RNF217, RNF220,
RNF222, RNF224, RNF227, RNF24, RNF25, RNF26, RNF32, RNF34, RNF38, RNF4, RNF40, RNF41, RNF43, RNF44, RNF5, RNF6, RNF7, RNF8, RNFT1, RNFT2, RNGTT, RNH1, RNLS, RNMT, RNPC3,
RNPEP, RNPEPL1, RNPS1, RO60, ROBO1, ROBO3, ROCK1, ROCK2, ROM1, ROMO1, ROPN1L, ROR1, ROR2, RORA, RORB, RORC, ROS1, RP1, RP2, RP9, RPA1, RPA2, RPA3, RPAIN, RPAP1,
RPAP2, RPAP3, RPE, RPE65, RPF1, RPF2, RPGR, RPGRIP1L, RPH3AL, RPIA, RPL10, RPL10A, RPL11, RPL12, RPL13, RPL13A, RPL14, RPL15, RPL17, RPL17-C18orf32, RPL18, RPL18A, RPL19, RPL21, RPL22,
RPL22L1, RPL23, RPL23A, RPL24, RPL26, RPL26L1, RPL27, RPL27A, RPL28, RPL29, RPL3, RPL30, RPL31, RPL32, RPL34, RPL35, RPL35A, RPL36, RPL36A, RPL36A-HNRNPH2, RPL36AL, RPL37, RPL37A, RPL38, RPL39,
RPL4, RPL41, RPL5, RPL6, RPL7, RPL7A, RPL7L1, RPL8, RPL9, RPLP0, RPLP1, RPLP2, RPN1, RPN2, RPP14, RPP21, RPP25L, RPP30, RPP38, RPP40, RPRD1A, RPRD1B, RPRD2, RPRM, RPRML,
RPS10, RPS10-NUDT3, RPS11, RPS12, RPS13, RPS14, RPS15, RPS15A, RPS16, RPS17, RPS18, RPS19, RPS19BP1, RPS2, RPS20, RPS21, RPS23, RPS24, RPS25, RPS26, RPS27, RPS27A, RPS27AP5, RPS27L, RPS28,
RPS29, RPS3, RPS3A, RPS4X, RPS4Y1, RPS5, RPS6, RPS6KA1, RPS6KA2, RPS6KA3, RPS6KA4, RPS6KA5, RPS6KA6, RPS6KB1, RPS6KB2, RPS6KC1, RPS6KL1, RPS7, RPS8, RPS9, RPSA, RPTOR, RPUSD1, RPUSD2, RPUSD3,
RPUSD4, RRAD, RRAGA, RRAGB, RRAGC, RRAGD, RRAS, RRBP1, RREB1, RRM1, RRM2B, RRN3, RRP1, RRP12, RRP15, RRP1B, RRP36, RRP7A, RRP8, RRP9, RRS1, RSAD1, RSAD2, RSBN1, RSBN1L,
RSF1, RSL1D1, RSL24D1, RSPH1, RSPH14, RSPH3, RSPO3, RSPO4, RSRC1, RSRC2, RSRP1, RSU1, RTBDN, RTCA, RTCB, RTEL1, RTEL1-TNFRSF6B, RTF1, RTF2, RTKN, RTKN2, RTL10, RTL5, RTL6, RTL8A,
RTL8B, RTN1, RTN2, RTN3, RTN4, RTN4IP1, RTN4R, RTN4RL1, RTN4RL2, RTP5, RTRAF, RTTN, RUBCN, RUBCNL, RUFY1, RUFY2, RUFY3, RUFY4, RUMY1, RUNDC1, RUNDC3A, RUNDC3B, RUNX1, RUNX1T1, RUNX2,
RUSC1, RUSC2, RUSF1, RUVBL1, RUVBL2, RWDD1, RWDD2A, RWDD2B, RWDD3, RWDD4, RXFP3, RXFP4, RXRA, RXRB, RXRG, RXYLT1, RYBP, RYK, RYR3, S100A1, S100A10, S100A11, S100A13, S100A14, S100A2,
S100A4, S100A6, S100A9, S100PBP, S1PR3, S1PR5, SAAL1, SAC3D1, SACK1D, SACK1F, SACK1G, SACK1H, SACM1L, SAE1, SAFB, SAFB2, SALL2, SALL4, SAMD10, SAMD11, SAMD12, SAMD13, SAMD14, SAMD15, SAMD3,
SAMD4A, SAMD4B, SAMD5, SAMD8, SAMD9, SAMHD1, SAMM50, SAMTOR, SANBR, SAP130, SAP18, SAP30, SAP30BP, SAPCD2, SAR1A, SAR1B, SARAF, SARDH, SARM1, SARNP, SARS1, SARS2, SART1, SART3, SASH1,
SASS6, SAT1, SATB1, SATB2, SAV1, SAXO1, SAXO2, SAXO4, SAXO5, SAXO6, SAYSD1, SBDS, SBF2, SBK1, SBNO1, SBNO2, SBSPON, SC5D, SCAF1, SCAF11, SCAF4, SCAF8, SCAI, SCAMP1, SCAMP2,
SCAMP3, SCAMP4, SCAMP5, SCAND1, SCAND3, SCAP, SCAPER, SCARA3, SCARA5, SCARB1, SCARB2, SCARF2, SCCPDH, SCD, SCD5, SCFD1, SCFD2, SCG2, SCG3, SCGB1D2, SCGB2A1, SCGB2B2, SCGN, SCIN, SCLT1,
SCLY, SCMH1, SCML1, SCML2, SCML4, SCN1A, SCN1B, SCN2A, SCN3A, SCN3B, SCN4B, SCN5A, SCN8A, SCNM1, SCNN1A, SCNN1D, SCO1, SCO2, SCOC, SCP2, SCPEP1, SCRIB, SCRN1, SCRN2, SCRN3,
SCRT1, SCTR, SCUBE1, SCUBE2, SCUBE3, SCYL1, SCYL2, SCYL3, SDAD1, SDC1, SDC2, SDC3, SDC4, SDCBP, SDCBP2, SDCCAG8, SDE2, SDF2, SDF2L1, SDF4, SDHA, SDHAF2, SDHAF3, SDHAF4, SDHB,
SDHC, SDHD, SDK1, SDK2, SDR39U1, SDR42E1, SDSL, SEC11A, SEC11C, SEC13, SEC14L1, SEC14L2, SEC14L5, SEC16A, SEC16B, SEC22A, SEC22B, SEC22C, SEC23A, SEC23B, SEC23IP, SEC24A, SEC24B, SEC24C, SEC24D,
SEC31A, SEC31B, SEC61A1, SEC61A2, SEC61B, SEC61G, SEC62, SEC63, SECISBP2, SECISBP2L, SECTM1, SEH1L, SEL1L, SEL1L2, SEL1L3, SELENBP1, SELENOF, SELENOH, SELENOI, SELENOK, SELENOM, SELENOP, SELENOS, SELENOT, SELENOV,
SELENOW, SELL, SEM1, SEMA3B, SEMA3C, SEMA3D, SEMA3E, SEMA3F, SEMA4A, SEMA4B, SEMA4C, SEMA4D, SEMA4F, SEMA5B, SEMA6A, SEMA6B, SEMA6C, SEMA6D, SEMA7A, SENP1, SENP2, SENP3, SENP5, SENP6, SENP7,
SENP8, SEPHS1, SEPHS2, SEPSECS, SEPTIN1, SEPTIN10, SEPTIN11, SEPTIN12, SEPTIN2, SEPTIN3, SEPTIN4, SEPTIN5, SEPTIN7, SEPTIN8, SEPTIN9, SERAC1, SERBP1, SERF2, SERGEF, SERINC1, SERINC2, SERINC3, SERINC4, SERINC5, SERP1,
SERP2, SERPINA1, SERPINB11, SERPINB6, SERPINB8, SERPINE2, SERPINE3, SERPINH1, SERPINI1, SERTAD1, SERTAD2, SERTAD3, SERTAD4, SESN1, SESN2, SESN3, SESTD1, SET, SETBP1, SETD1A, SETD1B, SETD2, SETD3, SETD4, SETD5,
SETD6, SETD7, SETD9, SETDB1, SETDB2, SETMAR, SETX, SEZ6, SEZ6L, SF1, SF3A1, SF3A2, SF3A3, SF3B1, SF3B2, SF3B3, SF3B4, SF3B5, SF3B6, SFI1, SFMBT1, SFMBT2, SFPQ, SFR1, SFRP4,
SFSWAP, SFT2D1, SFT2D2, SFT2D3, SFTPA2, SFXN1, SFXN2, SFXN4, SFXN5, SGCB, SGCE, SGF29, SGK1, SGK2, SGK3, SGMS1, SGMS2, SGO1, SGO2, SGPL1, SGPP1, SGPP2, SGSH, SGSM1, SGSM2,
SGSM3, SGTA, SGTB, SH2B1, SH2B2, SH2B3, SH2D4A, SH2D5, SH2D6, SH2D7, SH3BGR, SH3BGRL2, SH3BGRL3, SH3BP1, SH3BP2, SH3BP4, SH3BP5, SH3BP5L, SH3D19, SH3GL1, SH3GL2, SH3GL3, SH3GLB1, SH3GLB2, SH3KBP1,
SH3PXD2B, SH3RF1, SH3RF3, SH3TC1, SH3YL1, SHANK1, SHANK2, SHARPIN, SHB, SHC1, SHC4, SHCBP1, SHD, SHF, SHFL, SHH, SHISA2, SHISA3, SHISA5, SHISA6, SHISA7, SHISA8, SHISAL2A, SHKBP1, SHLD1,
SHLD2, SHLD3, SHMT1, SHMT2, SHOC1, SHOC2, SHOX2, SHPK, SHPRH, SHQ1, SHROOM1, SHROOM2, SHROOM3, SI, SIAE, SIAH1, SIAH2, SIDT1, SIDT2, SIGIRR, SIGMAR1, SIK2, SIK3, SIKE1, SIL1,
SIM2, SIMC1, SIN3A, SIN3B, SINHCAF, SIPA1, SIPA1L1, SIPA1L3, SIRAL1, SIRAL2, SIRPA, SIRT1, SIRT2, SIRT3, SIRT4, SIRT6, SIRT7, SIVA1, SIX1, SIX2, SIX3, SIX4, SIX5, SKA1, SKA2,
SKA3, SKAP2, SKI, SKIC2, SKIC3, SKIC8, SKIDA1, SKIL, SKOR1, SKP1, SKP2, SLA, SLAIN1, SLAIN2, SLBP, SLC10A3, SLC10A4, SLC10A7, SLC11A2, SLC12A1, SLC12A2, SLC12A4, SLC12A5, SLC12A6, SLC12A8,
SLC12A9, SLC13A3, SLC14A2, SLC15A1, SLC15A4, SLC16A1, SLC16A10, SLC16A14, SLC16A2, SLC16A3, SLC16A5, SLC16A6, SLC16A7, SLC16A9, SLC17A2, SLC17A3, SLC17A4, SLC17A5, SLC17A7, SLC18A1, SLC18B1, SLC19A1, SLC19A2, SLC1A1, SLC1A2,
SLC1A3, SLC1A4, SLC1A5, SLC20A1, SLC20A2, SLC22A10, SLC22A11, SLC22A15, SLC22A16, SLC22A17, SLC22A23, SLC22A24, SLC22A3, SLC22A4, SLC22A5, SLC22A8, SLC23A2, SLC24A1, SLC24A3, SLC24A4, SLC25A1, SLC25A10, SLC25A11, SLC25A12, SLC25A13
